# subtelomeric heterochromatin formation

Organism: Rattus norvegicus
Source: Gene Ontology annotations
Aspect: biological process
Evidence codes: IBA biological aspect of ancestor; IEA electronic annotation; ISO sequence orthology; ISS sequence or structural similarity

The compaction of chromatin into heterochromatin at the subtelomeric region.

Genes annotated directly (8):
- Atrx (ATRX, chromatin remodeler): involved in, ISS; ISO
- Daxx (death-domain associated protein): involved in, ISO
- Ezh1 (enhancer of zeste 1 polycomb repressive complex 2 subunit): involved in, ISO
- Ezh2 (enhancer of zeste 2 polycomb repressive complex 2 subunit): involved in, IEA; ISO
- Hat1 (histone acetyltransferase 1): involved in, IEA
- Rif1 (replication timing regulatory factor 1): involved in, IEA; ISO
- Sirt1 (sirtuin 1): involved in, IBA
- Sirt6 (sirtuin 6): involved in, ISO

Identifier: GO:0031509
Synonyms: chromatin silencing at telomere; heterochromatic silencing at telomere; subtelomeric heterochromatin assembly; subtelomeric silencing; telomere chromatin silencing; Telomere Position Effect
Parent terms: is a constitutive heterochromatin formation
